Curated Gene Ontology annotations of one organism
Evidence codes: IDA direct assay

porin activity (molecular function, GO:0015288)
- E2IFU4 (Porin domain-containing protein): enables, IDA PMID:21757490

Organism: endosymbiont of Crithidia deanei
